Organism: Homo sapiens
Source: DoRothEA, low-confidence levels D and E
Confidence scale: A (highest, curated) to E (lowest, predicted from motifs or co-expression)

Confidence E, positive mode of regulation (102):
- ACAP1 (ArfGAP with coiled-coil, ankyrin repeat and PH domains 1)
- ADAM8 (ADAM metallopeptidase domain 8)
- AKNA (AT-hook transcription factor)
- ARHGEF1 (Rho guanine nucleotide exchange factor 1)
- ARTN (artemin)
- C12orf42 (chromosome 12 open reading frame 42)
- C1orf167 (chromosome 1 open reading frame 167)
- CARD11 (caspase recruitment domain family member 11)
- CARMIL2 (capping protein regulator and myosin 1 linker 2)
- CCDC88B (coiled-coil and HOOK domain protein 88B)
- CD19 (CD19 molecule)
- CD22 (CD22 molecule)
- CD244 (CD244 molecule)
- CD247 (CD247 molecule)
- CD5 (CD5 molecule)
- CD52 (CD52 molecule)
- CD6 (CD6 molecule)
- CD7 (CD7 molecule)
- CD72 (CD72 molecule)
- CD8A (CD8 subunit alpha)
- CLEC17A (C-type lectin domain containing 17A)
- CNR2 (cannabinoid receptor 2)
- CPA3 (carboxypeptidase A3)
- CTLA4 (cytotoxic T-lymphocyte associated protein 4)
- CXorf65 (chromosome X open reading frame 65)
- CYTIP (cytohesin 1 interacting protein)
- DERL3 (derlin 3)
- DNAH1 (dynein axonemal heavy chain 1)
- DTHD1 (death domain containing 1)
- DUS2 (dihydrouridine synthase 2)
- EOMES (eomesodermin)
- FCRL2 (Fc receptor like 2)
- FCRL3 (Fc receptor like 3)
- FCRL5 (Fc receptor like 5)
- GRIPAP1 (GRIP1 associated protein 1)
- GZMM (granzyme M)
- HAGHL (hydroxyacylglutathione hydrolase like)
- HIP1R (huntingtin interacting protein 1 related)
- HLA-DOB (major histocompatibility complex, class II, DO beta)
- HSH2D (hematopoietic SH2 domain containing)
- IL21R (interleukin 21 receptor)
- IL24 (interleukin 24)
- IL2RG (interleukin 2 receptor subunit gamma)
- INPP5D (inositol polyphosphate-5-phosphatase D)
- ITGAL (integrin subunit alpha L)
- ITGAX (integrin subunit alpha X)
- ITGB7 (integrin subunit beta 7)
- ITK (IL2 inducible T cell kinase)
- JSRP1 (junctional sarcoplasmic reticulum protein 1)
- KCNA3 (potassium voltage-gated channel subfamily A member 3)
- KCNN4 (potassium calcium-activated channel subfamily N member 4)
- KLHL6 (kelch like family member 6)
- LEF1 (lymphoid enhancer binding factor 1)
- LIMD2 (LIM domain containing 2)
- LTK (leukocyte receptor tyrosine kinase)
- LY9 (lymphocyte antigen 9)
- MAP4K1 (mitogen-activated protein kinase kinase kinase kinase 1)
- MC1R (melanocortin 1 receptor)
- MCOLN2 (mucolipin TRP cation channel 2)
- MS4A1 (membrane spanning 4-domains A1)
- MYO1G (myosin IG)
- NFKBID (NFKB inhibitor delta)
- NIBAN3 (niban apoptosis regulator 3)
- NUP210 (nucleoporin 210)
- P2RY10 (P2Y receptor family member 10)
- PARP15 (poly(ADP-ribose) polymerase family member 15)
- PAX5 (paired box 5)
- PBX4 (PBX homeobox 4)
- PHYKPL (5-phosphohydroxy-L-lysine phospho-lyase)
- PNMA3 (PNMA family member 3)
- POU2AF1 (POU class 2 homeobox associating factor 1)
- PTPN7 (protein tyrosine phosphatase non-receptor type 7)
- RAB44 (RAB44, member RAS oncogene family)
- RASAL3 (RAS protein activator like 3)
- RASGRP1 (RAS guanyl releasing protein 1)
- RHOH (ras homolog family member H)
- SEPTIN1 (septin 1)
- SH2D2A (SH2 domain containing 2A)
- SHISA8 (shisa family member 8)
- SLA2 (Src like adaptor 2)
- SNX22 (sorting nexin 22)
- SP140 (SP140 nuclear body protein)
- SPIB (Spi-B transcription factor)
- SPPL2B (signal peptide peptidase like 2B)
- STAP1 (signal transducing adaptor family member 1)
- STAT4 (signal transducer and activator of transcription 4)
- TBC1D10C (TBC1 domain family member 10C)
- TIGIT (T cell immunoreceptor with Ig and ITIM domains)
- TLR10 (toll like receptor 10)
- TMC6 (transmembrane channel like 6)
- TMC8 (transmembrane channel like 8)
- TMEM156 (transmembrane protein 156)
- TNFRSF13B (TNF receptor superfamily member 13B)
- TNFRSF13C (TNF receptor superfamily member 13C)
- TP73 (tumor protein p73)
- TRAF3IP3 (TRAF3 interacting protein 3)
- TSPAN32 (tetraspanin 32)
- TTC12 (tetratricopeptide repeat domain 12)
- VPREB3 (V-set pre-B cell surrogate light chain 3)
- YDJC (YdjC chitooligosaccharide deacetylase homolog)
- ZAP70 (zeta chain of T cell receptor associated protein kinase 70)
- ZBP1 (Z-DNA binding protein 1)

Transcription factor: ZBTB32 (zinc finger and BTB domain containing 32)
